# negative regulation of canonical Wnt signaling pathway involved in cardiac muscle cell fate commitment (GO:1901296)

Organism: Homo sapiens
Source: miEAA, GO Annotations indirect mature

microRNAs (16):
- hsa-miR-371a-3p
- hsa-miR-3177-5p
- hsa-miR-9-5p
- hsa-let-7c-3p
- hsa-miR-372-3p
- hsa-miR-501-5p
- hsa-miR-373-3p
- hsa-miR-29a-5p
- hsa-miR-335-5p
- hsa-miR-152-3p
- hsa-miR-31-5p
- hsa-miR-493-3p
- hsa-miR-1-3p
- hsa-miR-4704-3p
- hsa-miR-29a-3p
- hsa-miR-511-3p
